# DALZANEMDOR

Organism: Homo sapiens
Source: Probes & Drugs

Targets (5):
- GRIN2A (glutamate ionotropic receptor NMDA type subunit 2A): allosteric modulator; biochemical pActivity 7.07
- GRIN2D (glutamate ionotropic receptor NMDA type subunit 2D): biochemical pActivity 7.1
- GRIN2C (glutamate ionotropic receptor NMDA type subunit 2C): biochemical pActivity 7.1
- GRIN2B (glutamate ionotropic receptor NMDA type subunit 2B): allosteric modulator; biochemical pActivity 7.1
- GRIN1 (glutamate ionotropic receptor NMDA type subunit 1): cellular pActivity 7.07
